microRNA set: CCGGCAU
Species: Gallus gallus
Database: miEAA, miRBase Seed family mature

microRNAs (2):
gga-miR-1801, gga-miR-6648-3p
